CD8 T cell effector memory, bone marrow
Homo sapiens, Human Reference Atlas ASCT+B tables

Located in: Bone marrow
Organ: bone marrow

Gene markers (6):
CCL3, CCL4, CD3D, GZMB, HOPX, TRAC

Protein markers (5):
- CD4-
- CCR7-
- CD3+
- CD8-
- CD45RA+
